Organism: Caenorhabditis elegans
Source: WormBase anatomy annotations

Genes expressed here (32):
- ptps-1 (Putative 6-pyruvoyl tetrahydrobiopterin synthase): WBPaper00044605; WBPaper00046585
- cdh-3 (Cadherin-3): WBPaper00002636
- lin-41 (Protein lin-41): WBPaper00061922
- unc-17 (Vesicular acetylcholine transporter unc-17): WBPaper00049020 | enriched, WBPaper00061651; WBPaper00065841; WBPaper00066550
- grk-2 (G protein-coupled receptor kinase 2): WBPaper00050796
- lin-11 (Protein lin-11): WBPaper00029005; WBPaper00044409; WBPaper00060123 | enriched, WBPaper00061651; WBPaper00065841
- zag-1 (Zinc finger E-box-binding homeobox protein zag-1): WBPaper00060123 | enriched, WBPaper00066550
- coq-8 (Atypical kinase coq-8, mitochondrial): WBPaper00027036
- nlp-7 (Neuropeptide-like protein 7): WBPaper00051053 | enriched, WBPaper00061651; WBPaper00065841; WBPaper00066550
- ptc-3 (Protein patched homolog 3): WBPaper00037993
- unc-4 (Homeobox protein unc-4): WBPaper00044613; WBPaper00060123 | enriched, WBPaper00061651; WBPaper00065841
- ida-1 (Receptor-type tyrosine-protein phosphatase-like ida-1): WBPaper00013484 | enriched, WBPaper00061651; WBPaper00065841
- pag-3 (Zinc finger protein GFI1 homolog pag-3): WBPaper00005229
- exc-7 (RRM domain-containing protein): WBPaper00058767 | enriched, WBPaper00061651
- fntb-1 (Protein farnesyltransferase subunit beta): WBPaper00049708
- gon-1 (A disintegrin and metalloproteinase with thrombospondin motifs gon-1;Peptidase M12B domain-containing protein): WBPaper00048391 | enriched, WBPaper00061651; WBPaper00065841; WBPaper00066550
- vang-1 (Vang-like protein): WBPaper00040178
- acr-14 (AcetylCholine Receptor): WBPaper00025141; WBPaper00030839
- kcnl-1 (Calmodulin-binding domain-containing protein): WBPaper00061002 | enriched, WBPaper00066550
- unc-62 (Homeobox protein unc-62): WBPaper00060123 | enriched, WBPaper00061651; WBPaper00065841
- nhr-60 (Nuclear hormone receptor family member nhr-60): WBPaper00030774
- lin-39 (Homeobox protein lin-39): WBPaper00060123; WBPaper00062521 | enriched, WBPaper00061651; WBPaper00065841
- cca-1 (Voltage-dependent T-type calcium channel subunit alpha): WBPaper00050728 | enriched, WBPaper00065841; WBPaper00066550
- cat-1 (Major facilitator superfamily (MFS) profile domain-containing protein): WBPaper00003348; WBPaper00033045 | enriched, WBPaper00061651; WBPaper00065841; WBPaper00066550
- ceh-58 (Homeobox domain-containing protein): WBPaper00060123 | enriched, WBPaper00066550
- mab-5 (Homeobox protein mab-5): WBPaper00060123; WBPaper00062521 | enriched, WBPaper00061651; WBPaper00065841; WBPaper00066550
- fkh-8 (Forkhead box protein pes-1): WBPaper00065747
- top-1 (DNA topoisomerase 1): WBPaper00040927
- prkl-1 (LIM zinc-binding domain-containing protein): WBPaper00040178 | enriched, WBPaper00061651; WBPaper00066550
- plr-1 (putative E3 ubiquitin-protein ligase plr-1): enriched, WBPaper00065841 | partial, WBPaper00046126
- flp-11 (SPLDEEDFAPESPLQ-amide): WBPaper00051053
- dsh-1 (DiSHevelled related): WBPaper00040178

Genes expressed here: WBPaper00060123 (14):
- ceh-20 (Homeobox protein ceh-20)
- ceh-38 (Homeobox protein ceh-38;One cut domain family member)
- ceh-41 (Homeobox domain-containing protein)
- ceh-44 (Homeobox protein cut-like ceh-44)
- ceh-30 (Homeobox protein ceh-30)
- ceh-21 (Homeobox protein ceh-21)
- ceh-48 (One cut domain family member)
- ceh-74 (Homeobox domain-containing protein)
- ceh-100 (Homeobox domain-containing protein)
- ceh-82 (Homeobox domain-containing protein)
- ceh-89 (Homeodomain-only protein)
- ceh-39 (Homeobox protein ceh-39)
- ceh-88 (Homeobox domain-containing protein)
- nsy-7 (Transcription factor nsy-7)

Genes expressed here: enriched, WBPaper00061651; WBPaper00065841 (37):
flp-28, F40F8.5, M176.5, nssp-24, flp-3, nrsn-1, nssp-8, snf-1, vab-7, fmi-1, F13E9.11, clhm-1, flp-6, sptf-1, pugs-6, ben-1, rgs-2, egl-18, F44F4.15, nlp-6, nlp-13, C01H6.3, slo-2, nssp-19, shk-1,
C06E7.2, tlp-1, flp-9, tts-2, F44E2.10, npr-27, T14G8.4, nlp-63, F55C10.5, lgc-58, T13H5.1, flp-2

Genes expressed here: enriched, WBPaper00061651; WBPaper00065841; WBPaper00066550 (31):
- gopc-1 (Golgi-associated PDZ and coiled-coil motif-containing protein)
- F32B4.5 (KCTD8/12/16 H1 domain-containing protein)
- cah-1 (Alpha-carbonic anhydrase domain-containing protein;Putative carbonic anhydrase-like protein 1)
- ser-7 (G-protein coupled receptors family 1 profile domain-containing protein)
- egl-3 (Neuroendocrine convertase 2)
- dyf-6 (Intraflagellar transport protein 46 homolog)
- clc-3 (CLaudin-like in Caenorhabditis)
- T05D4.2 (F-box associated domain-containing protein)
- nssp-17 (Neuropeptide-Like Protein)
- ztf-11 (Zinc finger protein ztf-11)
- nssp-18 (U-scoloptoxin(04)-)
- ctdh-1 (CalciTonin/Diuretic Hormone 31)
- T27A10.2 (uncharacterized protein)
- M163.9 (LEMD2)
- flp-22 (SPSAKWMRF-amide 3)
- T04F8.9 (uncharacterized protein)
- C50F4.9 (Cocaine- and amphetamine-regulated transcript protein)
- ctbp-1 (C-terminal-binding protein 1)
- egl-23 (Potassium channel domain-containing protein)
- cwn-1 (Protein Wnt-1)
- Y116F11A.6 (CARD domain-containing protein)
- nlp-50 (Neuropeptide-Like Protein)
- F26A10.2 (C2H2-type domain-containing protein)
- irk-1 (Inward rectifier potassium channel irk-1)
- lon-2 (LONg)
- flp-24 (VPSAGDMMVRF-amide)
- flp-27 (EASAFGDIIGELKGKGLGGRMRF-amide)
- sek-1 (Dual specificity mitogen-activated protein kinase kinase sek-1)
- hlb-1 (Liprin-beta homolog)
- npr-18 (Neuropeptide receptor 18)
- nlp-79 (Neuropeptide-Like Protein)

Genes expressed here: enriched, WBPaper00061651 (67):
C14A11.5, C34F6.10, C49G7.10, C50F4.6, chdp-1, cka-2, cope-1, cpi-2, ctc-2, egl-30, F07H5.3, F23A7.8, F30F8.5, F43C9.2, F44E5.4, F44E5.5, F52A8.1, F53C3.4, gpc-2, hil-3, his-35, his-41, his-62, hrpa-1, ilys-4,
irg-2, K09F6.13, lin-42, linc-7, mab-20, mtpn-1, nurf-1, pcbd-1, pgal-1, pod-1, pqn-83, R06C1.4, ret-1, rilp-1, rplp-1, sax-7, sbt-1, sdn-1, sec-62, skr-1, svop-1, T02E9.5, T10B5.4, tba-1, tbb-2,
tbc-7, tent-5, tpan-1, twf-2, ubh-1, ugt-50, unc-115, unc-32, unc-54, unc-69, unc-76, unc-9, vha-20, W02C12.2, Y41D4A.4, Y57G11C.22, Y97E10C.1

Genes expressed here: enriched, WBPaper00061651; WBPaper00066550 (18):
crld-1, F14H12.3, F39E9.6, gst-7, hil-2, lim-9, ncs-2, nlp-36, T12F5.2, T19D12.6, tax-6, twk-26, vha-2, VM106R.1, W07E6.5, Y45F10B.13, Y72A10A.1, ZC21.10

Genes expressed here: enriched, WBPaper00065841 (177):
frpr-13, madd-4, gpa-14, glc-4, K07D4.4, T05B9.2, nlp-62, srlf-15, glr-5, tsp-20, fbxa-6, cpd-2, Y64G10A.7, klp-3, hpo-30, ZK1067.4, snt-6, ckk-1, glb-20, T28B8.4, gnrr-6, Y39A1A.27, npr-6, idpa-2, F36D4.1,
nlp-14, egl-46, cnnm-3, C46F2.1, F32D8.15, F55G11.1, mab-9, shw-1, mod-1, dyf-18, F42A9.9, Y106G6G.4, nlp-99, F44G4.6, F07A11.5, C08D8.7, twk-46, taf-3, Y41D4B.24, F37B12.1, cla-1, C54G4.5, bar-1, nssp-1, acs-1,
Y106G6G.2, C50C3.12, gnrr-1, cup-5, lin-18, lgc-57, ZC404.1, gnrr-7, R160.5, T26C11.8, R160.6, spch-2, C10A4.3, ZK512.1, arrd-15, B0507.8, C14A11.6, F15G9.2, lgc-41, elt-6, bas-1, egl-15, ins-4, ddn-1, zzz-1,
paf-2, nlp-88, cam-1, F54C9.7, K02D10.3, rpy-1, snf-11, T04G9.6, kel-8, ZK265.7, mlt-2, kri-1, dmd-3, sra-11, cal-2, lat-1, T21C9.11, tag-180, Y73F8A.5, cpx-2, F47D12.7, Y106G6E.8, mgl-3, Y43F8B.10, F10E7.9,
hlh-3, npr-22, ptb-1, nssp-86, F45E12.6, F15G9.6, R105.1, unc-47, R03D7.15, mapk-15, W04C9.8, H04M03.12, aakg-3, F16H9.6, tag-275, gbb-2, rig-6, egl-5, ZK721.3, cwn-2, C25B8.8, nep-2, sol-2, dbd-8, mab-3,
F47F2.1, lgc-37, unc-7, arrd-5, npr-17, acy-2, sad-1, T01D1.4, nssp-10, T02E1.8, syd-1, Y62H9A.13, sro-1, dml-1, T01G1.2, K10C9.1, C41A3.2, R05G6.1, frpr-18, cls-3, glb-29, sprr-1, F38B6.6, K03A1.4, M6.4,
nssp-77, gpa-6, F42A9.18, tbc-16, npr-35, arrd-6, C50C3.5, K02G10.5, frpr-21, sra-10, hot-9, abhd-14, tiam-1, srv-24, ZC449.8, Y75B8A.44, npr-4, unc-6, cle-1, F22B7.3, nlp-43, F40G12.2, nssp-72, nlp-45, C04C11.9,
plx-2, C18E3.3

Genes expressed here: enriched, WBPaper00065841; WBPaper00066550 (56):
B0034.5, C24A3.4, C28H8.2, cysl-3, dgn-1, EEED8.15, efn-4, egl-6, exp-2, F35D11.1, F49F1.14, F54F7.8, F59B8.1, flp-23, glb-13, glb-14, glb-23, gst-40, H09F14.1, hot-7, inx-19, K09F5.6, lin-17, max-1, ncx-4,
nlp-15, nlp-5, nlp-53, nlp-61, nlp-64, nlp-70, nlp-81, npr-14, npr-28, nssp-2, nssp-29, nssp-34, nssp-64, nssp-66, nssp-83, pcdr-1, ptr-6, qui-1, R07E4.1, ref-1, snt-3, srb-16, srd-32, srg-69, swt-5,
T28D9.16, tph-1, twk-9, Y54G11A.1, Y77E11A.12, ZK858.5

Genes expressed here: enriched, WBPaper00066550 (306):
21ur-12495 aat-3 abtm-1 abts-3 acl-11 act-3 adm-2 afd-1 aho-3 ain-2 aldo-1 anc-1 apl-1 aqp-7 arrd-14 arrd-17 atgp-2 attf-4 B0041.1 B0207.2 B0228.6 B0228.7 B0361.4 bath-15 bcl-11
bra-1 bre-3 bris-1 bug-1 C01F1.6 C05D9.9 C05E11.2 C07A9.9 C07C7.1 C08G9.1 C15H9.4 C17H11.6 C18D11.1 C24A8.6 C28C12.11 C29H12.6 C30F2.2 C34F6.5 C35D10.12 C38C3.4 C41D11.3 C44B7.7 C44H4.8 C46H3.2 C50F4.1
cal-1 cdh-1 cdk-14 cgef-1 cha-1 cki-1 clr-1 cnt-1 cpna-5 crn-7 crtc-1 ctc-3 cTel55X.1 cyn-3 D2007.2 daf-2 disl-2 dkf-2 dmsr-1 dnc-1 dop-6 dre-1 eak-7 eef-1A.2 efn-2
ehbp-1 ell-1 ensa-1 epg-2 etr-1 exc-4 exc-5 F07H5.5 F08G5.3 F09E5.8 F09G2.8 F21D12.3 F22E12.3 F26F2.8 F39H12.3 F40H3.6 F44A2.5 F45E1.5 F48F7.6 F52D10.2 F52E10.4 F53A10.2 F53B1.3 F54G2.1 F55H2.5
F56D6.17 F57B10.8 F57G12.1 F59B2.9 famk-1 fbxb-74 fkb-2 fnip-2 frm-1 frpr-2 frpr-9 fut-6 glb-18 glb-4 glod-4 glrx-10 gnrr-2 grd-16 H01G02.3 H03E18.1 H03E18.2 haao-1 hgap-2 hil-1 hint-3
his-24 hmg-1.1 idh-1 inpp-1 inx-1 inx-10 irk-3 jun-1 K01A12.3 K03A11.5 K06A4.2 K10C8.4 K10D6.4 kin-32 klp-4 lgc-54 lin-24 linc-14 linc-25 linc-26 linc-35 lon-8 lrch-1 lron-7 lst-5
M106.8 mau-2 max-2 mdt-15 mdt-26 mec-15 melo-1 met-2 mig-1 mig-15 mig-38 mpk-1 mps-1 msra-1 mtm-6 ncs-5 ncs-6 ncx-2 ND1 ND6 nex-1 nhr-274 nhx-8 nipa-1 nlp-11
npr-24 npr-3 npr-36 npr-5 npr-8 nssp-12 nssp-23 nssp-41 nsy-1 oxi-1 pab-1 pab-2 pah-1 par-5 pde-3 pde-6 pdzd-8 pfn-1 phac-1 pif-1 pigo-1 pitr-1 pkg-2 pkhm-2 plc-1
plp-1 pps-1 pqn-18 pry-1 psd-1 ptl-1 pxf-1 pyc-1 R02E12.5 R05D7.3 R05G6.10 R11.3 R12B2.8 rbf-1 rde-4 rec-1 rege-1 rhgf-1 rin-1 rmd-2 rme-4 rpl-17 rpl-29 rpl-38 rpl-4
rpl-41.2 rpl-9 rps-28 scd-2 shc-2 shl-1 slc-17.1 slrp-1 smvt-1 snn-1 sod-5 somi-1 spp-13 sprr-3 srd-33 sto-4 sue-1 swsn-2.2 swsn-4 syg-1 szy-2 T01B6.1 T01C8.2 T10B10.4 T10E9.8
T17H7.7 T19C3.3 T19D7.5 T22B7.4 T24F1.4 T25B9.3 T25F10.3 T28D6.4 T28D9.4 tag-68 tat-3 tba-4 ten-1 tni-1 tofu-1 tos-1 tppp-1 tres-1 trk-1 ttc-17 tth-1 ttr-54 twk-23 tyra-3 unc-2
unc-58 unc-77 unc-95 vab-2 W04B5.5 W09G12.10 Y17D7C.9 Y32H12A.8 Y38H6C.16 Y41C4A.17 Y43F8B.9 Y44E3A.1 Y47A7.2 Y47G6A.30 Y4C6B.1 Y53G8B.1 Y54G11A.19 Y59A8B.8 Y62E10A.20 Y70G10A.4 Y74C10AL.2 ZC190.4 ZC487.1 ZC581.9 ZK353.10
ZK484.3 ZK622.1 ZK792.7 ZK816.1 ZK909.3 ZK938.3

Structure: VC4
Hermaphrodite specific ventral cord motor neuron innervates vulval muscles and ventral body muscles
Identifier: WBbt:0004617
Parent terms: is a VC neuron; is a serotonergic neuron
